Gene list: Pancreatic Intraductal Papillary-Mucinous Neoplasm
Species: Homo sapiens
Database: Enrichr library DisGeNET
Set type: genes associated with a disease
Resource: https://www.disgenet.org

Genes (20):
- ZEB1 (zinc finger E-box binding homeobox 1)
- CDKN2A (cyclin dependent kinase inhibitor 2A)
- CDKN1B (cyclin dependent kinase inhibitor 1B)
- PIK3CG (phosphatidylinositol-4,5-bisphosphate 3-kinase catalytic subunit gamma)
- PDX1 (pancreatic and duodenal homeobox 1)
- EZH2 (enhancer of zeste 2 polycomb repressive complex 2 subunit)
- EGFR (epidermal growth factor receptor)
- PTEN (phosphatase and tensin homolog)
- NOTCH4 (notch receptor 4)
- GNAS (GNAS complex locus)
- MIR483 (microRNA 483)
- PIK3CA (phosphatidylinositol-4,5-bisphosphate 3-kinase catalytic subunit alpha)
- LEPQTL1 (Leptin, serum levels of)
- VIM (vimentin)
- MUC1 (mucin 1, cell surface associated)
- ACVR1B (activin A receptor type 1B)
- PIK3CD (phosphatidylinositol-4,5-bisphosphate 3-kinase catalytic subunit delta)
- KRAS (KRas proto-oncogene, GTPase)
- SMARCA4 (SWI/SNF related BAF chromatin remodeling complex subunit ATPase 4)
- PIK3CB (phosphatidylinositol-4,5-bisphosphate 3-kinase catalytic subunit beta)
